# MYRFL (myelin regulatory factor like)

Organism: Homo sapiens
Source: ChEA3 tissue library, prostate
Content: genes co-expressed with the factor in samples of this tissue

Co-expressed genes (300):
RP11-467D10.2, NANOGP4, NANOGP8, AC013286.1, TRAJ25, RP11-925D8.1, C12orf71, MRPL57P8, NANOGP7, TRAJ22, AP000647.3, RP11-528M18.3, HMGN1P24, RP11-242C24.3, EIF5A2P1, RP11-747E23.1, RP11-166B2.9, RP11-680G24.7, RP11-958N24.4, NMNAT1P1, RPS3AP42, RP11-393I23.3, RP11-1042B17.4, RP11-788M5.3, MMP21,
RP11-388E23.3, RP11-432I13.5, TRAJ48, RP3-419C19.2, IGHVII-74-1, AC110602.1, RP11-1029F8.1, RP11-740D6.3, OR10AD1, REC114, OR11H4, MTND5P33, RP11-86K22.1, GS1-410F4.5, ZNF123P, MCRIP2P2, WBP1LP7, RP5-837O21.8, AC006328.1, AC012005.2, TRAV4, RP11-395N6.4, ABC8-43014700C16.1, RP11-562A8.1, TRAV38-1,
RPL21P136, RP11-69H7.4, GOLGA8VP, GPR84, PIGHP1, PPIAP6, RP13-672B3.5, FTLP18, RP11-49P4.7, RP11-145A3.4, RP11-820K3.4, NDUFB8P1, FAM181A, RP11-404F10.5, RP11-359M6.2, GAMTP2, RP1-196A12.1, ADAMTS7P3, ARPC3P1, CNMD, MT1HL1, RP5-1024G6.9, NDUFB11P1, OR51A2, RP11-589M4.4,
TRAJ52, RBMS2P1, RP11-119F7.6, NDUFA3P6, TRAV19, RPL21P109, RP11-972P1.8, RP11-123C21.3, RP11-338C15.2, RP11-843B15.3, RP11-19J5.1, TRAJ26, RP11-697N18.2, RP11-59H7.1, RP11-476I15.6, RP11-670N15.2, RP11-579D7.8, RPL27P12, MZT1P1, RP11-123C21.2, RP11-611O2.6, RPS20P33, RP11-129B9.2, RP11-351N4.4, RP4-799P18.5,
RP11-203M5.6, SCML2P2, SNX29P1, RP11-673D15.8, AP000654.5, RP3-461F17.2, PTPN20CP, RP11-1006G14.5, OSBPL9P5, RP6-127F18.2, DPPA5P4, RP11-252A24.8, RP11-175G14.2, TPSG1, RP11-375N9.2, RP11-690C23.4, RP11-819M15.1, RPL7AP2, RPS26P56, CTF2P, PGPEP1L, BOLA3P1, RP11-109N23.5, RP11-368J22.2, RP11-438N5.2,
OR8S21P, OR10G1P, CAP2P1, NMTRQ-TTG12-1, SPRR2B, RP11-340C20.3, MUC2, RPL34P23, RPL17P35, TEX29, CMTM5, CICP17, OR52B1P, C16orf90, RP11-1110J8.1, RP11-274J7.3, HBZP1, DHRS4L1, RP11-349G13.3, RP11-59H1.1, RP5-903E17.2, TRAJ42, TRAJ6, OR56B3P, HNRNPA1P50,
OR5BJ1P, CYCSP2, OR55B1P, HNRNPA1P39, RP4-612C19.1, RP11-167P22.4, RP3-419C19.3, LA16C-306E5.1, RP11-325L12.3, BTG1P1, CTD-2576D5.3, RP11-758N13.3, UBL5P4, RPS20P32, RPS23P6, RPL17P40, PCNPP1, POM121L13P, RP11-74K11.1, RPL13P4, AMMECR1LP1, RPL21P1, NDUFS5P3, RPL12P7, KDM4E,
RP11-1012A1.10, CTAGE3P, CFL1P8, RP11-155N3.4, RP11-224O19.4, RP11-266L9.6, RP11-295D4.7, PSMA3P1, RPS20P31, PWWP2AP1, AC138649.1, MKNK2P1, MRPS36P4, OR7E2P, RP11-185O21.1, RP11-1017G21.3, TRAJ29, HSPE1P18, RP11-748H22.2, OR52E3P, CCDC70, SRMP2, HSPB2-C11orf52, ARF4P4, RP11-64K10.1,
OR6J1, SNRPGP20, CLCP2, COX4I1P1, PRB4, RP11-831F12.4, NANOGNBP2, OR7M1P, RP11-1033H12.3, RP11-45P22.2, RP4-687K1.2, RP11-114N19.5, RP11-710M11.1, SERTM1, RP11-47G11.2, CTD-2540L5.9, RP11-334E6.4, RP11-54J7.2, RCBTB2P1, RP11-666O2.1, RP11-793H13.12, RPS26P52, CYCSP5, MFAP1P1, PHB1P13,
PDLIM1P1, EPYC, RPSAP51, RP11-697E2.9, MTND4P1, DUSP8P2, XXBAC-BCX360G3.2, XXBAC-BPG554J19.2, FAM231C, ASB9P1, TRAJ3, RP11-56M3.1, AP000925.2, XXBAC-BPG541D20.6, RPL23AP70, CYCSP38, CTAGE10P, RPL30P11, UBE2NP1, RP11-475D10.5, RP11-205A8.3, NHERF4, AP000641.1, OR51L1, RP11-680L20.1,
DNM1P34, NDUFA3P4, RPS10P21, HNRNPA1P5, HSP90AB4P, RPL10AP1, SLC39A5, C1QTNF4, LRRC74A, POU5F1P3, CUBNP3, RP11-644F5.12, RP11-56B16.1, TMEM72, NEFMP1, POLR3DP1, C2CD4B, RP11-295B17.6, RP11-386M24.1, SLC9A7P1, TAS2R46, ELOBP4, RP11-120K18.3, TARDBPP2, HNRNPA1P31,
RP11-690D19.4, RP11-263K4.1, TNFRSF17, OR4K15, OR52L1, RP11-654E17.2, RP11-408I18.9, FAM186B, SIX6, HNRNPA1P45, SLC35E1P1, AQP8, KNOP1P2, RP11-327P2.7, PPP1R2P10, TAS2R50, RP11-484D2.3, TEX26, SPA17P1, RPL18P10, RP11-144H23.2, RP11-172C16.5, RP11-665C16.1, KRT19P4, RPL7P36
